abnormal circulating amino acid level
Mus musculus (genes given as human orthologs), Harmonizome dataset MPO Gene-Phenotype Associations

any anomaly in the amount in the blood of a carboxylic acid containing one or more amino groups (-NH2) and a carboxyl (-COOH) group (Mammalian Phenotype Ontology, MP_0005311)

Link: http://www.informatics.jax.org/searches/Phat.cgi?id=MP:0005311
Set type: phenotype
Association: gene-phenotype associations from phenotyping studies of knockout mice
Measurement: association by various assays depending on phenotype

Genes (162):
CRH, SYK, TGFB1, BCKDK, CXCR3, SLC22A5, RGN, ATG5, NAGS, DBT, RRM2B, NEK8, VIM, GPR107, DCTN1, ARG2, SELENOK, CAV1, SPP1, NOS2, IL10, GCLM, CDO1, COL4A3, CD2AP,
SLC7A9, ACADS, SLC52A2, CYS1, OTC, PARP1, ASL, UPK3A, ABCC6, MTRR, DDAH1, APOE, SLC16A10, TNFRSF1B, BSND, PTS, EIF2AK4, MYO7A, LGMN, SLC47A1, RNF10, JAK1, USP21, ATP8A2, DAO,
SLC34A2, GPR22, CBX6, UNC93B1, IL1R1, XBP1, PRKCZ, HNF1A, ERCC2, PIK3C2A, CTH, SLC4A5, CD320, CCR2, LGR4, COL18A1, CBS, LMNB2, WDR83, HPD, QTRT1, MARCHF9, PTGIS, UMOD, WTAP,
LAMP2, SLC6A8, PPP3CA, MEP1A, GLIS2, CLTRN, MYO10, SPR, BDKRB2, ADORA1, SLC2A9, SLC12A1, BCAT2, LDLR, AGT, RRAGA, PDK4, PRMT1, HADHA, XDH, CCNI, ADORA3, COL4A5, SLC7A11, SETMAR,
AQP11, GCNT2, DNASE1, ITGA1, LOC102724788, CEBPA, PHYKPL, ARHGDIA, TDO2, SLC38A10, MTR, SHMT1, TFAP2B, ACADVL, ATG7, CD44, SLC46A1, COL4A4, LARGE1, FAH, SLC25A4, ACADL, FOLR1, ASS1, ARG1,
PEMT, AR, PTGS2, ACADM, MPV17, USP38, ACE, PCK1, NDUFS4, PKD1, IKZF3, UOX, MEP1B, GNMT, EGFR, GAMT, C1GALT1, BCL2, OAT, SLC3A1, PAH, MAT1A, GFUS, STAT6, MTHFR,
MAFB, SMAD3, NPHS2, MMUT, CISD2, VEGFA, GGT1, RNASE10, AGXT2, REN, KLF15, PPM1K
